CUX2 (cut like homeobox 2)
Homo sapiens, ChEA3 tissue library, adipose

Content: genes co-expressed with the factor in samples of this tissue

Co-expressed genes (300):
RP11-147B8.4, HTR1A, DNAJB8, POM121L3P, LRTM2, C16orf96, CYP2A7P1, RP11-24M17.5, ZIC3, LRFN2, LL0XNC01-16G2.1, PRR21, C19orf84, GOLGA6D, CYP2F1, RP11-798K23.3, KLK3, SPATA31B1P, ALG3P1, KRTAP10-9, IGFL1, U82671.8, RUFY4, IFNL3, LHFPL4,
CYP2A13, GFY, MFRP, AC069513.1, RP11-216N14.5, AMHR2, C3P1, AC023491.2, RP11-404K5.2, FOXG1, CABP2, ACTL11P, KLK6, HM190170.1, RP11-989E6.11, ESPNP, SLC6A7, PHOX2B, AC018865.5, TTBK1, IGFN1, CPNE6, OR7E129P, CFAP99, CT476828.21,
CT476828.5, RP11-1023L17.2, RASGEF1A, KRTAP10-10, RTP5, REXO1L6P, SACK1C, HSPB9, TAS1R2, CT476828.20, PNMA5, EMX1, HRH3, U82695.5, TMEM91, PRR36, VAX1, FOXP3, NUTM1, MUC6, KLK4, CACNA1F, RP11-823P9.3, NAT16, DNM1P31,
OTOG, CARMIL3, OPTC, DDX11L16, NCAN, HTR3C, KLK2, SDR42E2, TTC9B, DNM1P34, RSPH6A, RCVRN, DUOXA1, KCNC1, ABCD1P2, ZDHHC22, MAGEA4, KRTAP10-11, LCN9, GPR179, MPIG6B, RP11-1379J22.7, RP11-848G14.5, RP11-98J23.1, USP17L11,
KRT16P3, KLK15, SLC22A8, DISP3, FGD5P1, GRM4, GPR55, SPATA31E2P, SPATA31D3, GARIN6, APOC2, PNCK, MAGEC3, OR7E145P, TBC1D3P2, ATP1A3, NALF2, SLC6A10P, ZFHX2, GJB4, SPATA31E1, TNFRSF13B, JPH4, NXPH1, DMBX1,
CCDC33, GOLGA6L22, TMEM235, MYADML, GOLGA6L2, EIF4E1B, MUC3A, GRK1, MYO1A, TMPRSS6, PLK5, ASIC4, CAPN12, AC009299.4, TLX1, LILRP1, MUC4, USP17L13, MUC2, PALM3, PPP2R2C, SPANXN2, KRTAP10-2, PLA2G2F, RP11-483E23.2,
SPATA31E3P, CICP11, SLC6A3, SLC23A1, FOXI2, TULP1, GRIN1, AC105339.1, OR2AT2P, OR14J1, B3GALT5, RP3-407E4.3, KCNJ9, KEL, CAPN13, MUC12, RP11-814E24.1, KRT17P4, C13orf42, GNG13, KRT9, OR10H5, PAX4, KCND1, TMEM179,
CDK5R2, ZAN, TBX6, PRSS33, ONECUT3, ONECUT1, MUCL3, RP11-104H15.12, PGLYRP2, RP11-424E7.3, SLC12A3, SDK2, CATSPERG, TUBB4A, PRR30, NEUROG1, PAX2, USP17L23, BPIFB3, SLC22A7, MTCO3P43, RTL4, HAP1, RP11-794P6.2, DDX11L1,
GOLGA8EP, TREML2, TBC1D21, OR7E59P, RP11-797H7.1, DUSP15, KCNC3, LMX1B, DUX4L19, EPHA8, RP1L1, SPDYE14, SCRT2, RP11-382D8.5, MUC5AC, REXO1L1P, RP11-305F5.2, BCAN, PROM2, CALB1, KASH5, NRG3, ZNF683, CHRNA4, GOLGA6L1,
IGLON5, MUC17, HTR6, GRM2, HOXB1, KNCN, PLEKHD1, CIMIP5, GPR26, CDHR2, RP11-240B13.2, KCNH4, NTRK1, AQP6, FOXO6, PRR20C, RP11-605F14.2, MUC5B, LPO, ST8SIA2, OR7E121P, DPYSL5, CGB7, CYP8B1, POM121L6P,
ABC13-47488600E17.1, SLC26A9, PADI6, FAM169BP, OR1M1, MAPK4, LPA, SPATA31A1, TLCD3B, MAB21L4, HMGB1P39, SCGB3A2, RP11-432M8.5, GABRQ, RSPH10B2, GABRP, SSX13P, GOLGA8UP, ITIH6, RD3, FGF22, BEGAIN, OR7G2, HTR1E, SLC5A5,
DBF4B, ODAD3, KRT3, RP11-114H24.2, COX6B2, DAO, SPDYE11, C10orf71, LLNLR-304A6.2, ANKRD60, ERVW-2, RP11-439M15.1, MROH7, UPK2, SP7, PRRT1, CD164L2, ACTL9, SLC17A7, GOLGA6L7, KLHL40, MPPED1, ZC3H12D, AC006427.2, GOLGA8G
